# U4atac snRNA binding

Organism: Danio rerio
Source: Gene Ontology annotations
Aspect: molecular function
Evidence codes: ISS sequence or structural similarity

Binding to a U4atac small nuclear RNA (U4atac snRNA).

Genes annotated directly (1):
- prpf31 (PRP31 pre-mRNA processing factor 31 homolog (yeast)): enables, ISS

Identifier: GO:0030622
Parent terms: is a snRNA binding
